Organism: Homo sapiens
Source: GeneSigDB
Tissue: Leukemia
Study organism: Human
Platform: affy_HG-U95Av2
Source paper: PMID 15459216, TableA2d1

Genes (20):
ALOX5, BCL7A, DUSP8, EFNA2, EPB41L2, ID4, ITGB5, KLF4, LDLR, NT5E, PNMA2, RB1, RP11-632F7.1, SSBP2, TPM2, TRIM13, TRIM16L, TUBB3, U6, ZNF804A

Signature: Leukemia_Haslinger04_24genes
Table A2d. Genes differentially expressed in B-Cell Chronic Lymphocitic Leukemia Subgroups: -13q14
